DHX8 (Homo sapiens): relations recorded in MSigDB transcription factor motif sets

DHX8 has its expression controlled by ELK1; ETS2; FOXF2; GABPA; GABPB1; GABPB2; RFX1.